# Ehlers-Danlos syndrome classic type 1

Organism: Xenopus laevis
Source: Alliance of Genome Resources disease annotations
Evidence codes: IEA electronic annotation

An Ehlers-Danlos syndrome that is characterized by loose-jointedness and fragile, bruisable skin that heals with peculiar 'cigarette-paper' scars and that has material basis in heterozygous mutation in the collagen alpha-1(V) gene (COL5A1) on chromosome 9q34.

Associated genes (2):
- col5a1.S (collagen, type V, alpha 1 S homeolog): implicated via orthology, IEA based on COL5A1 (Hsa)
- col5a1.L (collagen, type V, alpha 1 L homeolog): implicated via orthology, IEA based on COL5A1 (Hsa)

Identifier: DOID:14720
Synonyms: EDS1; EDSCL1; EDS I; Ehlers-Danlos syndrome, classic severe form; Ehlers-Danlos syndrome, classic type; Ehlers-Danlos syndrome, Gravis type
Parent terms: is a autosomal dominant disease; is a Ehlers-Danlos syndrome
